Organism: Rattus norvegicus
Source: Gene Ontology annotations
Aspect: biological process
Evidence codes: IBA biological aspect of ancestor; IEA electronic annotation; ISO sequence orthology; ISS sequence or structural similarity

Genes annotated directly (5):
- Fto (FTO, alpha-ketoglutarate dependent dioxygenase): involved in, ISO
- Ints11 (integrator complex subunit 11): involved in, IBA; ISO
- Ints4 (integrator complex subunit 4): involved in, ISO
- Ints8 (integrator complex subunit 8): involved in, ISO
- Tut1 (terminal uridylyl transferase 1, U6 snRNA-specific): involved in, ISS; IEA; ISO

Genes annotated directly: involved in, IEA; ISO (11):
Ints9, Ints5, Ints10, Ints7, Ints12, Ints2, Ints13, Ints3, Ints6, Ints14, Ints1

Further genes annotated to more specific terms (15):
- Dkc1 (dyskerin pseudouridine synthase 1)
- Exosc2 (exosome component 2)
- Exosc3 (exosome component 3)
- Exosc4 (exosome component 4)
- Exosc6 (exosome component 6)
- Exosc8 (exosome component 8)
- Exosc9 (exosome component 9)
- Larp7 (La ribonucleoprotein 7, transcriptional regulator)
- Mepce (methylphosphate capping enzyme)
- Mettl16 (methyltransferase 16, RNA N6-adenosine)
- Mettl4 (methyltransferase 4, N6-adenosine)
- Nop10 (NOP10 ribonucleoprotein)
- Nop10l1 (NOP10 ribonucleoprotein like 1)
- Toe1 (target of EGR1, exonuclease)
- Usb1

GO term: snRNA processing
Any process involved in the conversion of a primary small nuclear RNA (snRNA) transcript into a mature snRNA molecule. The primary function of snRNAs is processing pre-messenger RNA in the nucleus. They have also been shown to aid in the regulation of transcription factors (7SK RNA) or RNA polymerase II (B2 RNA), and maintaining the telomeres.
Identifier: GO:0016180
Synonyms: snRNA maturation; snRNA production
Parent terms: is a RNA processing; is a snRNA metabolic process
Child terms with annotated genes: snRNA 3'-end processing (19); snRNA modification (7)
